Organism: Homo sapiens
Source: ChEA3 tissue library, muscle
Content: genes co-expressed with the factor in samples of this tissue

Co-expressed genes (300):
AC009299.4, GRID2, MROH2B, CT476828.21, CT476828.5, REXO1L1P, GRIN2B, SLC22A8, GABRG3, RP11-460G11.2, SSX6P, ST8SIA3, TCP10L3, KLHL1, NEUROD4, CALB1, AC008132.13, DSG4, ZFRP1, LPA, SLCO1A2, ADAM29, GPRC6A, ROCK1P1, ZAN,
RP11-526D8.7, DCAF8L2, GABRA1, PABPC1P13, SEMG2, ADAD1, UGT2A1, RAD51AP2, HHLA1, WDR72, RFX4, GABRG2, BOD1L2, CDC27P3, HYDIN, CDC27P1, OR52A1, C13orf42, STPG2, PCSK5, TOPAZ1, VN2R3P, SKINT1L, GNRHR2, DCC,
USP17L11, ABCA13, KSR2, TBC1D8B, AC005281.1, TMEM45A, PACRGL, SFTPB, SH2D4B, RP11-331G2.6, NOS2P3, CT476828.20, CFAP65, RAB6C-AS1, CFAP54, MTCO3P39, POTEC, TMCO5A, SVOPL, CSMD3, CH17-13I23.1, CYSLTR1, MAB21L3, ZNF72BP, TMEM212,
FAM9B, FTO, MORC4, DPY19L2P2, UGT8, CTAGE13P, RP11-153M7.3, SCGB3A2, RP11-341D18.2, MAP3K19, BLOC1S6, FOXD4L5, TEX13C, PCDHA4, MIPOL1, OR11A1, CUBNP1, GOLGA6L22, RGSL1, HTN1, ASTN2, ARHGAP42P4, ORC4, OFCC1, ASB3,
DUX4L26, POTEI, ABCC13, HSF5, GOLGA8F, RP11-308D16.2, KIAA1328, PIK3C2G, CCER1, ODF2L, UPP2, C4orf36, OR4A14P, LDHAL6CP, CACNA1F, PIWIL1, CCDC122, STK33, GRAMD4P3, DCDC1, CDH7, UTS2B, GPR12, TPD52L3, ANKRD20A8P,
PARP15, MTCO1P1, ABHD12B, DLGAP2, IYD, MORC1, FAM110D, NLRP14, LRTM3, KPNA5, USH2A, AC009541.1, RP11-10O17.1, PPIAL4G, VN1R7P, XKR9, OR2H1, POU2AF1, SPATA31D2P, FSIP2, ANKRD20A3P, GABRG1, DNAH7, ARHGAP42P5, KCNV1,
KLRD1, AC105342.1, SRRM4, CNGB3, ZNF788P, TRPM1, ANKRD36BP2, SPATA31D1, TCTN1, KYNU, FAM228B, RP1-274L7.4, KIAA2012, LRRK1, XKR7, AMER2, MAB21L4, PLCZ1, SULT1B1, TBC1D32, MOBP, SLC22A25, GYG2P1, CCR6, UNC80,
PLA2G4D, CDKL5, C18orf63, GLIPR1L2, MIPEPP2, INTU, WTIP, AL023806.1, PHKBP1, MGAT4D, SLC22A10, EFCAB6, RP11-497J7.4, SMC1B, MYT1L, NLRP13, SLC9A4, RDH16, BAGE2, WDPCP, PATE4, USP17L6P, TBC1D29P, GALR1, CCDC169,
ADGRV1, GNGT1, NME7, SLC22A24, NIBAN3, EYS, CHIA, RASEF, MARK2P4, SLC19A4P, RP11-407P18.1, HRG, IQCF3, ZSCAN30, CHIAP2, ZKSCAN3, MC2R, RP11-153I24.5, CTD-2311M21.2, XRCC2, RP11-74M13.4, DNAH6, FRK, ELL2P3, EXD1,
ACSM2A, TEX9, CYP46A1, ZNF670-ZNF695, ADGRF1, AC008565.1, KCNMB3, PRDM7, FAM135B, SPEF2, GLYATL1, NPB, FAM241A, CCDC125, B3GAT1, FCRL3, PCDH11X, RGS13, GS1-54N10.1, ABCB11, SLC6A14, GRM5, PPP4R3C, MGAT4C, RP1,
FBXO24, TESPA1, SCD5, HTN3, TDRD15, HNF4GP1, SRD5A1, SULT1C5P, PAK5, RP4-791C19.1, C3P1, ZC3H11D, SHC4, MTRFR, HERC2P8, AC125634.1, RP11-748H22.2, EFCAB3, TEX15, SLC13A1, HERC2P5, FGF13, ADAMTSL3, SUCLG2P4, C1orf141,
AC008072.1, ANGPT4, SLC7A9, CYB5R4, KMO, RP11-241F15.3, SPC25, ZNF471, CHRNA7, COL6A5, CHMP1B2P, GOLGA8CP, SLC12A3, CHST9, EPPIN, SPATA31D5P, ZDHHC15, DELEC1, RP11-536C10.3, ZNF519, OPHN1, FUT9, ACTL11P, SAGE4P, TRAPPC3L

Transcription factor: POU6F2 (POU class 6 homeobox 2)
